Organism: Saccharomyces cerevisiae S288C
Source: Gene Ontology annotations
Aspect: biological process
Evidence codes: IMP mutant phenotype

Genes annotated directly (2):
- DGA1 (diacylglycerol O-acyltransferase): involved in, IMP PMID:27620384
- LOA1 (lysophosphatidic acid acyltransferase LOA1): involved in, IMP PMID:22090344

GO term: intracellular triglyceride homeostasis
A homeostatic process involved in the maintenance of a steady state level of triglyceride within a cell.
Identifier: GO:0035356
Synonyms: cellular triglyceride homeostasis
Parent terms: is a intracellular chemical homeostasis; is a triglyceride homeostasis
